DNA end binding
Aspergillus nidulans FGSC A4, Gene Ontology annotations

Binding to DNA ends exposed by the creation of double-strand breaks (DSBs).

Identifier: GO:0045027
Parent terms: is a DNA binding
Aspect: molecular function
Evidence codes: IBA biological aspect of ancestor

Genes annotated directly (1):
- ANIA_04519 (uncharacterized protein): enables, IBA
